Relations of Homo sapiens IGSF8 in MSigDB transcription factor motif sets, through Pathway Commons

IGSF8 has its expression controlled by JUN; MAZ; MYOD1; MYOG; NF1; RFX1; TCF3.